Gene list: cd79a
Organism: Homo sapiens
Source: Harmonizome dataset GeneRIF Biological Term Annotations
Set type: biological term
Association: gene-biological term associations from literature-supported statements describing functions of genes
Measurement: association by literature curation
CD79a molecule, immunoglobulin-associated alpha. The B lymphocyte antigen receptor is a multimeric complex that includes the antigen-specific component, surface immunoglobulin (Ig). Surface Ig non-covalently associates with two other proteins, Ig-alpha and Ig-beta, which are necessary for expression and function of the B-cell antigen receptor. This gene encodes the Ig-alpha protein of the B-cell antigen component. Alternatively spliced transcript variants encoding different isoforms have been described. [provided by RefSeq, Jul 2008] (NCBI Entrez Gene Database, 973)

Genes (7):
- CD79B (CD79b molecule)
- CD79A (CD79a molecule)
- IGHM (immunoglobulin heavy constant mu)
- MAF (MAF bZIP transcription factor)
- CCND1 (cyclin D1)
- MS4A1 (membrane spanning 4-domains A1)
- PAX5 (paired box 5)
